Epithelial recurrent erosion dystrophy
Homo sapiens, Orphanet rare diseases and associated genes

Epithelial recurrent erosion dystrophy (ERED) is a rare form of superficial corneal dystrophy characterized by recurrent episodes of epithelial erosions from childhood in the absence of associated diseases, with occasional impairment of vision.

Identifier: ORPHA:293381
Parent terms: is a Genetic superficial corneal dystrophy; is a Superficial corneal dystrophy

Associated genes (1):
- COL17A1 (collagen type XVII alpha 1 chain): disease-causing germline mutation(s) (gain of function), PMID:25676728
